# pancreatic hypoplasia-diabetes-congenital heart disease syndrome

Organism: Saccharomyces cerevisiae S288C
Source: Alliance of Genome Resources disease annotations
Evidence codes: IEA electronic annotation

A syndrome characterized by partial pancreatic agenesis, diabetes mellitus, and heart anomalies that has material basis in heterozygous mutation in GATA6 on chromosome 18q11.2.

Associated genes (2):
- GAT1 (Gat1p): implicated via orthology, IEA based on GATA6 (Hsa)
- GZF3 (Gzf3p): implicated via orthology, IEA based on GATA6 (Hsa)

Identifier: DOID:0111733
Synonyms: congenital pancreatic hypoplasia with diabetes mellitus and congenital heart disease; GATA6-RELATED CONGENITAL HEART DISEASE WITH OR WITHOUT PANCREATIC AGENESIS OR NEONATAL DIABETES; HDCA; heart defects, congenital, and other congenital anomalies; PACHD; pancreatic agenesis and congenital heart defects
Parent terms: is a autosomal dominant disease; is a pancreatic agenesis; is a congenital heart disease; is a syndrome; is a diabetes mellitus
